Acute Urticaria
Homo sapiens, Harmonizome dataset DisGeNET Gene-Disease Associations

Link: https://www.disgenet.org/browser/0/1/0/C0234935
Set type: disease
Association: gene-disease associations curated from genetic association studies
Measurement: genetic association by data aggregation from genome-wide association and other genetic association studies

Genes (17):
- PGM1 (phosphoglucomutase 1)
- GYPE (glycophorin E (MNS blood group))
- CP (ceruloplasmin)
- GYPA (glycophorin A (MNS blood group))
- IL18 (interleukin 18)
- TBXA2R (thromboxane A2 receptor)
- CEP68 (centrosomal protein 68)
- PGD (phosphogluconate dehydrogenase)
- FCER2 (Fc epsilon receptor II)
- HP (haptoglobin)
- FLNA (filamin A)
- ADRB2 (adrenoceptor beta 2)
- GYPB (glycophorin B (MNS blood group))
- ABO (ABO, alpha 1-3-N-acetylgalactosaminyltransferase and alpha 1-3-galactosyltransferase)
- IL10 (interleukin 10)
- CRP (C-reactive protein)
- IL13 (interleukin 13)
